Organism: Candida dubliniensis CD36
Source: Gene Ontology annotations
Aspect: biological process
Evidence codes: IEA electronic annotation

Genes annotated directly (1):
- CD36_20840 (tRNA (guanine(9)-N(1))-methyltransferase): acts upstream of or within, IEA

GO term: tRNA N1-guanine methylation
The process whereby a guanine in tRNA is methylated at position N1 of the guanine.
Identifier: GO:0002939
Parent terms: is a tRNA methylation
